Organism: Homo sapiens
Source: UniBind robust binding sites (part 1 of 3)
Method: ChIP-seq peaks with a well-placed motif match, within 1000 bases of a transcription start site; from most of the collection's experiments

Genes with a site, most supported first (5888):
LINC01409, ENSG00000291215, ACAP3, GNB1, AL590822.1, ENSG00000227589, TP73, LRRC47, ACOT7, AL031848.2, PLEKHG5, ENSG00000225126, SLC45A1, RERE, RNA5SP40, CTNNBIP1, AL354956.1, AGTRAP, RNU5E-1, AL021155.5, MIIP, CFAP107, KAZN, CASP9, DDI2,
ZBTB17, RNU1-1, AL137802.2, RNU1-2, BX284668.6, ENSG00000290122, ARHGEF10L, ENSG00000158747, MICOS10, MICOS10-DT, ENSG00000270136, ENSG00000226396, RNF186, RNF186-AS1, PLA2G2C, VWA5B1, CAMK2N1, ENSG00000289402, SH2D5, AL663074.1, HP1BP3, RNU7-200P, LINC02596, USP48, LINC00339,
LINC01635, ENSG00000289694, C1QA, ENSG00000289692, TEX46, HNRNPR, ID3, PITHD1, GALE, HMGCL, GRHL3, STPG1, TMEM50A, AL031280.1, HMGN2, LOC124904769, ENSG00000289452, ARID1A, GPATCH3, NR0B2, OSTCP2, SLC9A1, SYTL1, IFI6, RPA2,
SMPDL3B, AL353622.2, TAF12, ENSG00000229388, AL360012.1, RNU11, GMEB1, YTHDF2, ENSG00000289291, AL009181.1, EPB41, AC092265.1, AL645944.2, RN7SL371P, ENSG00000237329, SERINC2, AL136115.3, TXLNA, ZBTB8A, NHSL3, ZNF362, MIR3605, RN7SKP16, ZMYM1, ZMYM4,
AGO3, STK40, MRPS15, MEAF6, INPP5B, ENSG00000284623, ENSG00000273637, NDUFS5, RNA5SP44, ENSG00000289711, ZMPSTE24, ENSG00000259943, PPIH, P3H1, TMEM125, AL139289.3, MED8, HYI, HYI-AS1, ATP6V0B, ENSG00000285649, LOC107984948, DMAP1, EIF2B3, UROD,
HECTD3, LINC01144, TOE1, MUTYH, TESK2, ENSG00000288208, PRDX1, GPBP1L1, TMEM69, MAST2, STIL, AC099788.1, ELAVL4, LOC105378710, CDKN2C, FAF1, ENSG00000290102, LINC01562, TTC39A, EPS15, AL050343.2, NRDC, AL513218.2, GPX7, LOC100652967,
SCP2, CZIB, CZIB-DT, YIPF1, TCEANC2, TMEM59, MIR4781, TTC22, ENSG00000260971, LINC01767, PRKAA2, C8B, ENSG00000237352, HSD52, AC093424.1, FGGY, AL035416.1, LINC01748, NFIA, PATJ, ITGB3BP, EFCAB7, PGM1, ENSG00000228056, AL445205.1,
LINC01359, DNAJC6, ENSG00000290094, LEPR, MIR3117, MIER1, SLC35D1, IL23R, IL12RB2, ENSG00000238139, GADD45A, GNG12-AS1, LRRC7, ZRANB2, ZRANB2-DT, AL513166.1, CRYZ, TYW3, ENSG00000224493, ACADM, RABGGTB, SNORD45C, RNU6-161P, ENSG00000288543, DNAJB4,
AC103591.3, IFI44, PRKACB, SAMD13, MCOLN3, DNAI3, SYDE2, ZNHIT6, SH3GLB1, GBP1, AC099063.1, LRRC8B, AL596214.1, LRRC8D, ENSG00000272931, RN7SKP272, ZNF644, CDC7, TGFBR3, BTBD8, ENSG00000226773, DR1, ENSG00000223745, RNA5SP53, ENSG00000224093,
MIR760, DNTTIP2, GCLM, MTATP6P13, MTCO3P21, MTND3P21, ENSG00000250890, RN7SL440P, SLC44A3-AS1, ALG14, PLPPR5, AGL, LRRC39, RTCA, ENSG00000224616, AL589990.1, EXTL2, AC104506.1, OLFM3, RNPC3, RNPC3-DT, VAV3, SLC25A24, AL359258.2, ENSG00000280186,
WDR47, TMEM167B, TMEM167B-DT, AL356488.2, SCARNA2, ELAPOR1, CFAP276, SARS1, MYBPHL, SORT1, CSF1, AHCYL1, SLC6A17-AS1, LRIF1, AL360270.3, CHI3L2, DENND2D, KCND3-IT1, MIR4256, MOV10, ENSG00000261595, DCLRE1B, AP4B1, LOC100421116, BCAS2,
SIKE1, SLC22A15, TENT5C, TENT5C-DT, WARS2, WARS2-AS1, REG4, SEC22B, RNVU1-19, AC253572.2, RNVU1-14, AC245014.3, PDZK1, POLR3C, RNF115, ENSG00000244619, ITGA10, LIX1L-AS1, RBM8A, ENSG00000280778, POLR3GL, ANKRD34A, TXNIP, HJV, RNVU1-6,
ENSG00000233396, AC239799.2, LOC124904613, RNVU1-8, BCL9, LOC128071544, ACP6, RNVU1-21, MIR5087, RNVU1-2, MIR6077, RNVU1-27, VPS45, ENSG00000285184, PLEKHO1, ANP32E, RNU2-17P, APH1A, C1orf54, MRPS21, RPRD2, TARS2, FALEC, ENSG00000289457, GOLPH3L,
RNU6-1042P, ANXA9, MINDY1, CDC42SE1, MLLT11, GABPB2, PSMB4, MRPL9, OAZ3, AL450992.3, S100A2, ILF2, ENSG00000289935, SLC39A1, MIR6737, RAB13, ENSG00000285641, MIR190B, HAX1, ATP8B2, IL6R-AS1, AL162591.2, PBXIP1, SHC1, FLAD1,
SLC50A1, TRIM46, KRTCAP2, FDPS, GON4L, SYT11, KHDC4, LOC105371729, SSR2, RAB25, LMNA, GLMP, ENSG00000288835, NAXE, CRABP2, PRCC, ENSG00000229961, DUSP23, TAGLN2, IGSF9, DCAF8, DCAF8-DT, F11R, USF1, ENSG00000289121,
KLHDC9, DEDD, B4GALT3, NR1I3, CFAP126, ENSG00000288670, AL592295.4, AL592295.5, HSPA6, ATF6, ATF6-DT, RN7SL861P, CCDC190, RGS4, NUF2, RGS5, LOC127814295, PBX1, RNU6-171P, MGST3, Y_RNA, TMCO1, ENSG00000224358, FAM78B, TADA1,
ENSG00000272205, MPZL1, SFT2D2, ENSG00000227722, LINC00626, AL031726.2, LINC00970, ATP1B1, ENSG00000234604, F5, SCYL3, KIFAP3, PRRX1, FMO4, METTL13, DNM3, SUCO, PRDX6-AS1, RABGAP1L-DT, RABGAP1L, RABGAP1L-AS1, RNU6-307P, CACYBP, LOC105371622, TNR,
BRINP2, LINC01741, ENSG00000120341, TOR3A, ABL2, SOAT1, ENSG00000227141, TOR1AIP1, AL353708.3, ENSG00000251520, MR1, RNASEL, RGS8, LAMC1, APOBEC4, RGL1, AL078645.1, EDEM3, IVNS1ABP, ENSG00000273004, TPR, ODR4, PLA2G4A, RGS2-AS1, CDC73,
B3GALT2, AL138778.1, ASPM, ZBTB41, ENSG00000290127, RNU6-570P, GPR25, TMEM9, IPO9, IPO9-AS1, ENSG00000232296, PPP1R12B, SYT2, LINC01353, BTG2, BTG2-DT, AL592146.1, LINC00628, MDM4, RBBP5, TMCC2, ENSG00000225063, LEMD1, CDK18, RAB29,
PM20D1, IKBKE, RASSF5, DYRK3, FCMR, C1orf116, AL137789.2, ENSG00000203709, ENSG00000289071, G0S2, C1orf74, SYT14, RCOR3, TRAF5, LINC00467, ENSG00000287033, NEK2-DT, DTL, INTS7, LINC02608, AC092803.1, AC092803.4, NSL1, TATDN3, FLVCR1,
FLVCR1-DT, PROX1, PROX1-AS1, USH2A, ESRRG, GPATCH2, SPATA17, ENSG00000286775, LYPLAL1, EPRS1, BPNT1, ENSG00000270708, ENSG00000231529, AL513314.1, TAF1A, TAF1A-AS1, MIA3, AL359979.1, SEPTIN7P13, ENSG00000291068, DEGS1, CNIH4, LBR, ENAH, ENSG00000289602,
AC099066.1, SRP9, EPHX1, LINC01703, ENSG00000270598, PARP1, ENSG00000270287, ITPKB, LOC124904530, COQ8A, CDC42BPA, ZNF678, LOC105373289, ARF1, IBA57, LOC124904535, CCSAP, RN7SKP276, LOC124904546, TRIM67, SPRTN, EXOC8, ENSG00000224436, RN7SL299P, SIPA1L2,
MAP10, AL360006.1, AL122008.1, AL161640.1, LINC00184, ENSG00000282097, LINC01132, ENSG00000289377, RNY4P16, LNCATV, AL732292.2, TOMM20, ARID4B, GGPS1, TBCE, ENSG00000227962, LYST, ENSG00000235371, AL122018.2, MTR, AL359259.1, FMN2, FH, KMO, RPL23AP20,
ZBTB18, AL645465.1, ADSS2, CATSPERE, COX20, BX323046.2, KIF26B-AS1, RPL7AP82, ENSG00000224014, ZNF496, ZNF496-DT, ENSG00000289728, MIR5699, DIP2C-AS1, WDR37, AL139280.1, ENSG00000229672, AL513303.1, AKR1C3, AL355303.1, UCN3, NET1, LOC105376380, ENSG00000242147, TASOR2,
ENSG00000270427, GDI2, AL596094.1, LINC00707, ENSG00000285988, LINC02642, ITIH5, KIN, ATP5F1C, TAF3, CELF2, USP6NL, USP6NL-AS1, UPF2, CDC123, NUDT5, AL355870.1, BEND7, ENSG00000235410, FAM107B, CDNF, HSPA14, MSANTD7, MEIG1, STAM,
STAM-DT, TMEM236, MALRD1-AS1, MLLT10, SKIDA1, ENSG00000279631, AL158211.3, MSRB2, ENSG00000286924, KIAA1217, ARHGAP21, ENKUR, RN7SKP220, LINC00836, APBB1IP, ABI1, MASTL, YME1L1, ACBD5, AL160291.1, RAB18, MPP7, RNU6-270P, SVIL-AS1, LOC105376473,
MTPAP, ENSG00000235679, AL590068.1, DDX10P1, AL359546.1, LOC124906892, ENSG00000289412, ARHGAP12, ENSG00000234811, EPC1, CCDC7, ENSG00000286409, ENSG00000228816, NRP1, CUL2, CREM, RNU6-1167P, ZNF248, ZNF33A, ZNF37A, ENSG00000283930, ZNF33B, LOC105378268, BMS1, ENSG00000230555,
ZNF239, ZNF22-AS1, ZNF22, MARCHF8, ERCC6, ASAH2, PCDH15, ZWINT, LOC124902546, MIR3924, UBE2D1, RN7SKP196, SLC16A9, CCDC6, ANK3, CDK1, RHOBTB1, LOC107984236, LINC00845, ENSG00000289834, ARID5B, ZNF365, LOC283045, ADO, JMJD1C,
LRRTM3, ENSG00000289325, RPL7AP51, AL133551.1, HNRNPH3, RUFY2, DDX21, KIFBP, SUPV3L1, FAM241B, AIFM2, TYSND1, UNC5B, UNC5B-AS1, PSAP, ASCC1, ANAPC16, DDIT4, DDIT4-AS1, DNAJB12, MICU1, MIR4676, NUDT13, MRPS16, ENSG00000227540,
ANXA7, MSS51, SEC24C, LOC124902453, CHCHD1, ENSG00000288823, ZSWIM8, ADK, AP3M1, VDAC2, AC010997.3, ZNF503-AS1, AL589863.2, RNA5SP321, POLR3A, LINC00856, ENSG00000228683, SFTPA1, ENSG00000235924, ANXA11, MAT1A, DYDC2, ENSG00000226659, GHITM, AL603756.1,
CCSER2, LDB3, BMPR1A, GLUD1, AL138767.2, AL138767.3, AL138767.1, ATAD1, CFL1P1, RNLS, ENSG00000289952, IFIT2, LOC124902477, IFIT3, IFIT1, PANK1, PANK1-AS1, KIF20B, AL157400.3, HECTD2, PPP1R3C, TNKS2, TNKS2-DT, BTAF1, CPEB3,
MARCHF5, IDE, KIF11, PDE6C, AL157396.1, ENSG00000234724, TBC1D12, PDLIM1, ENTPD1-AS1, ZNF518A, AC021037.1, BLNK, AL136181.1, PIK3AP1, ARHGAP19, ARHGAP19-SLIT1, Metazoa_SRP, PI4K2A, AVPI1, PYROXD2, HPS1, HPS1-AS1, ENSG00000289758, GOT1, GOT1-DT,
SLC25A28, ENSG00000260475, ENTPD7, AL133353.1, CWF19L1, OLMALINC, ENSG00000289301, NDUFB8, ENSG00000255339, SFXN3, ENSG00000288844, LBX1-AS1, AL133387.1, BTRC, NPM3, OGA, KCNIP2-AS1, ARMH3, PPRC1, ELOVL3, GBF1, SUFU, ENSG00000166272, NEURL1-AS1, GSTO2,
ADD3, ADD3-AS1, MXI1, AL360182.2, RN7SKP288, PDCD4, ENSG00000203497, AL136119.1, GPAM, HABP2, CASP7, NHLRC2, DCLRE1A, CCDC186, MIR2110, ABLIM1, ATRNL1, FAM204A, EIF3A, ENSG00000289126, ENSG00000228485, TIAL1, MCMBP, SEC23IP, PLPP4,
WDR11, WDR11-DT, AC063960.1, AC063960.2, TACC2, PLEKHA1, OAT, AL731577.1, MGMT, C10orf143, JAKMIP3, LRRC27, STK32C, AL451069.2, TUBGCP2, ZNF511, MTG1, BET1L, RIC8A, AP006621.4, TALDO1, CHID1, AC091196.1, INS-IGF2, INS,
CD81, KCNQ1OT1, RHOG, OR51D1, MMP26, OR52J2P, AC104389.2, CNGA4, ENSG00000270435, SMPD1, LOC644169, TPP1, AC091564.6, AC027804.1, AC107884.2, PPFIBP2, EIF3F, TUB-AS1, DENND2B, ENSG00000255159, TMEM41B, ZNF143, AMPD3, RNF141, IRAG1-AS1,
CTR9, EIF4G2, LOC101928053, KC877392.1, TEAD1, AC013549.3, ENSG00000254670, BTBD10, LINC02548, COPB1, PSMA1, ENSG00000256206, CYP2R1, LOC105376567, MIR6073, C11orf58, PIK3C2A, NUCB2, ENSG00000255035, SERGEF, SPTY2D1, NAV2, HTATIP2, AC116534.1, GAS2,
LUZP2, CCDC34, ENSG00000271332, DCDC1, AL137804.1, ELP4-AS1, PAX6, PRRG4, QSER1, CSTF3, CSTF3-DT, HIPK3, ENSG00000255207, FBXO3, LINC02722, LMO2, NAT10, PDHX, AL138812.1, LDLRAD3, MIR3973, RAG1, TRAF6, ENSG00000280331, IFTAP,
RAG2, TTC17, AC087276.2, AC068205.1, ALKBH3, ENSG00000246250, ACCS, SYT13, ENSG00000254427, PEX16, PHF21A, AMBRA1, AC021573.1, MADD, SLC39A13, CELF1, KBTBD4, NDUFS3, RTN4RL2, SELENOH, ENSG00000254732, CTNND1, ENSG00000280010, AP002358.1, PATL1,
CCDC86, PRPF19, ENSG00000257052, RNU6-933P, TMEM138, CYB561A3, SAXO4, SYT7, FADS2, BEST1, LINC02733, EEF1G, ENSG00000289562, TUT1, ENSG00000255508, ROM1, EML3, GANAB, LBHD1, UQCC3, LRRN4CL, TTC9C, TAF6L, AP001160.2, TMEM179B,
NXF1, WDR74, RNU2-2, SLC3A2, PLAAT4, RTN3, MARK2, RNU6-1306P, PRDX5, TRMT112, MIR7155, BATF2, ARL2, ARL2-SNX15, SAC3D1, CDCA5, ZFPL1, VPS51, ZNHIT2, AP003068.3, ENSG00000278952, MRPL49, FAU, CDC42EP2, SLC25A45,
ENSG00000290057, NEAT1, FAUP4, ENSG00000289259, AP000769.6, ENSG00000279243, MALAT1, AP000769.2, TALAM1, ZNRD2, ENSG00000260233, YIF1A, AP001107.3, ENSG00000289560, BRD9P1, MRPL11, ACTN3, RBM4B, SPTBN2, TOP6BL, KDM2A, AP001885.2, RPS6KB2, PITPNM1, ENSG00000227834,
C11orf24, LOC105369363, PPP6R3, TPCN2, FADD, AP003783.1, NADSYN1, LOC124902815, NUMA1, LRRC51, LRTOMT, ANAPC15, FCHSD2, PLEKHB1, RAB6A, MRPL48, PAAF1, C2CD3, POLD3, ARRB1, ENSG00000255326, AP001922.6, RNA5SP344, THAP12, GVQW3,
MYO7A, AQP11, NDUFC2, NDUFC2-KCTD14, ALG8, KCTD21-AS1, NARS2, RAB30, RAB30-DT, PCF11, DLG2, TMEM126A, CREBZF, CCDC89, CCDC83, ENSG00000279742, ENSG00000254699, EED, ENSG00000288809, HIKESHI, CCDC81, ENSG00000279836, CTSC, LOC101929174, AP003171.1,
SLC36A4, AP003969.1, SMCO4, CEP295, TAF1D, BKGD, ENSG00000284057, ENDOD1, ENSG00000245552, PGR, ENSG00000282728, ENSG00000270868, ENSG00000271600, BIRC2, ENSG00000288833, DYNC2H1, CASP4, SLN, SLC35F2, RAB39A, CUL5, AP003307.1, C11orf65, EXPH5, LINC02715,
ZC3H12C, AP002008.1, SIK2, ENSG00000235286, RN7SKP273, CFAP68, FDXACB1, ENSG00000258529, DIXDC1, NCAM1, RBM7, C11orf71, ENSG00000255663, ENSG00000270204, ENSG00000256717, ENSG00000279771, LINC02703, ENSG00000235910, PAFAH1B2, ENSG00000254678, FXYD6-AS1, FXYD6, UBE4A, DDX6, H2AX,
DPAGT1, ENSG00000289124, NLRX1, USP2-AS1, ENSG00000289553, TRIM29, ARHGEF12, SC5D, MIR100HG, GRAMD1B, SCN3B, ENSG00000254467, OR8G3, ENSG00000229386, ENSG00000290695, TMEM218, KRT18P59, ENSG00000289631, EI24, TIRAP, ENSG00000289398, ENSG00000289093, KCNJ1, TP53AIP1, ARHGAP32,
RNU6-874P, NFRKB, ZBTB44, OPCML, AP004606.1, ENSG00000254481, B3GAT1-DT, ENSG00000285735, AC006205.1, NINJ2, LINC00940, TSPAN9, AC005865.2, ENSG00000291189, TIGAR, FERRY3, RAD51AP1, ENSG00000272921, KCNA1, AC005906.2, LINC02443, TAPBPL, CD27-AS1, VAMP1, ENSG00000255966,
CHD4, ENSG00000285238, LPAR5, P3H3, LRRC23, C12orf57, RNU7-1, U47924.2, PTPN6, MIR200CHG, C1S, CLSTN3, AC018653.3, PEX5, AC018653.1, RPS20P29, FOXJ2, NECAP1, ENSG00000279865, M6PR, CLEC7A, GABARAPL1, STYK1, LINC02366, ENSG00000255790,
ENSG00000256237, MANSC1, CREBL2, GPR19, APOLD1, ATF7IP, ENSG00000244573, ENSG00000290040, H4C16, ART4, RERG, STRAP, EPS8, LMO3, LOC124902888, ENSG00000256994, PIK3C2G, PLEKHA5, AEBP2, ENSG00000240328, IAPP, RECQL, GOLT1B, KCNJ8, CMAS,
SOX5-AS1, BCAT1, FAM133GP, LMNTD1, RASSF8, RASSF8-AS1, AC022509.4, ENSG00000255968, ITPR2, MED21, PPFIBP1, ENSG00000274075, CCDC91, AC022364.1, ERGIC2, IPO8, DENND5B, DENND5B-AS1, RESF1, ENSG00000255760, BICD1, BICD1-AS1, RNU6-494P, FGD4, DNM1L,
YARS2, AC087588.3, AC087588.2, LINC02963, KIF21A, LINC02471, LRRK2, LINC01779, ENSG00000289310, CNTN1, ENSG00000257228, AC006197.2, GXYLT1, PRICKLE1, PUS7L, IRAK4, TWF1, TMEM117, PLEKHA8P1, ANO6, ENSG00000273015, SCAF11, ENSG00000289046, SLC38A4-AS1, LOC124900322,
ATP6V1FP2, SENP1, PFKM, ENSG00000279875, ENSG00000269514, OR8T1P, KANSL2, RND1, PRKAG1, TUBA1B, ENSG00000258017, TUBA1A, TUBA1C, ENSG00000258101, TMBIM6, BCDIN3D, RACGAP1, MIR1293, LARP4, ATF1, ENSG00000271490, TMPRSS12, TMT1A, ENSG00000289695, SLC11A2,
CSRNP2, TFCP2, ACVRL1, TAMALIN, NR4A1, ATG101, AC025259.1, OR7E47P, KRT18, KRT8, EIF4B, AAAS, SP1, PRR13, ENSG00000257379, PCBP2, ATF7, ATF7-NPFF, ATP5MC2, LINC03233, COPZ1, MIR148B, ENSG00000289854, MUCL1, OR9K1P,
RAB5B, SUOX, IKZF4, MYL6B, MYL6, MYL6B-AS1, RNF41, ANKRD52, STAT2, SPRYD4, BAZ2A, NACA, HSD17B6, PRIM1, STAT6, R3HDM2, LOC124902947, ARHGAP9, MARS1, PIP4K2C, OS9, AC025165.5, LRIG3, MIRLET7IHG, AC048341.2,
AC079866.2, TBK1, AC135279.4, RASSF3-AS1, RASSF3, TBC1D30, ENSG00000255866, LLPH, LLPH-DT, TMBIM4, ENSG00000228144, LINC02408, LINC02420, ENSG00000251301, RAP1B, NUP107, LOC100507250, MDM2, AC020656.2, BEST3, RAB21, TPH2, GLIPR1L1, AC121761.2, GLIPR1L2,
GLIPR1, KRR1, BBS10, ENSG00000257894, ENSG00000258044, PPFIA2, SLC6A15, LOC100129589, MGAT4C, ENSG00000279939, PLEKHG7, EEA1, ENSG00000257345, SOCS2, SOCS2-AS1, CRADD, TMCC3, KRT19P2, NDUFA12, ENSG00000289510, USP44, CDK17, NEDD1, AC007656.2, RMST,
SLC25A3, ANKS1B, AC078916.1, ACTR6, NR1H4, ARL1, AC063948.1, PAH, HSP90B1, TTC41P, MIR3652, TDG, UQCC6, ENSG00000288744, TXNRD1, SLC41A2, ALDH1L2, WASHC4, APPL2, C12orf75-AS1, ENSG00000257611, POLR3B, AC078929.1, RNA5SP371, CORO1C,
SSH1, ENSG00000256262, ACACB, FAM222A-AS1, TCHP, C12orf76, ATP2A2, ENSG00000289311, ANAPC7, PPP1CC, BRAP, ACAD10, ENSG00000257767, TRAFD1, RPH3A, OAS1, OAS3, LINC00173, MAP1LC3B2, HRK, PRKAB1, PRKAB1-AS1, MIR1178, BICDL1, RPLP0,
PXN-AS1, RNU4-2, RNU4-1, COQ5, POP5, AC069234.1, OASL, P2RX4, ANAPC5, RNF34, KDM2B, ENSG00000256742, ENSG00000286586, RHOF, AC084018.2, LINC01089, LINC02985, ENSG00000280138, PITPNM2, SBNO1, SBNO1-AS1, MIR8072, SNRNP35, AC145423.3, AC068790.4,
AC068790.6, ENSG00000256827, ENSG00000178882, ENSG00000279071, ENSG00000249345, AC117373.2, ENSG00000256906, AC063926.1, RIMBP2, ENSG00000279650, STX2, ENSG00000279283, FBRSL1, P2RX2, ZNF84, ZNF891, ZNF10, ENSG00000256825, PSPC1, EEF1AKMT1, SAP18, LOC124900339, FGF9, ENSG00000289860, TNFRSF19,
MIR2276, SPATA13, PARP4, RN7SL741P, RNF6, RPL21, ENSG00000234772, ENSG00000275294, ENSG00000229609, MTIF3, ENSG00000289827, ENSG00000247381, PAN3, ENSG00000261485, ENSG00000179141, UBL3, LINC00572, ENSG00000122043, LINC00365, LINC00426, ENSG00000225039, UBE2L5, USPL1, HMGB1, ANKRD26P4,
FRY, AL138708.1, ENSG00000237637, ENSG00000226968, ENSG00000230300, STARD13, AL627232.1, ENSG00000234535, ENSG00000288767, LINC02343, NBEA, CCDC169, CCDC169-SOHLH2, SPART-AS1, SPART, ENSG00000230710, ENSG00000215483, ENSG00000288542, MRPS31, ELF1, KBTBD6, KBTBD6-DT, RNU6-74P, VWA8, VWA8-AS1,
DGKH, EPSTI1, DNAJC15, CCDC122, LACC1, AL512506.1, NRAD1, ENSG00000139656, NUFIP1, GPALPP1, GTF2F2, TPT1, ENSG00000170919, COG3, LCP1, LINC00563, LINC01198, ESD, HTR2A, SUCLA2, NUDT15, RB1, RB1-DT, AL157813.1, ENSG00000287599,
RCBTB2, ENSG00000289900, FNDC3A, AL161421.1, CAB39L, EBPL, KCNRG, ENSG00000176124, DLEU2, ENSG00000275559, ENSG00000276089, RPL18P10, AL137060.3, AL158195.1, FAM124A, NEK3, CKAP2, CKAP2-DT, ENSG00000250299, ENSG00000273784, SUGT1, SUGT1-DT, MIR759, AL356295.1, LINC00458,
ENSG00000288765, PCDH17, ENSG00000271190, RNU7-88P, TDRD3, PCDH9, ATXN8OS, AL353660.1, ENSG00000281167, AL139230.1, UCHL3, ENSG00000261553, LMO7, MYCBP2, LOC127898562, SLAIN1, MIR3665, ENSG00000225579, OBI1, ENSG00000281721, AL137781.1, AL356313.1, AL354811.2, ENSG00000289878, TGDS,
GPR180, DZIP1, AL138955.1, UGGT2, MIR4501, AL359502.2, AL445223.1, DOCK9, ENSG00000260992, GAPDHP22, UBAC2, UBAC2-AS1, CLYBL, NALCN, EFNB2, LIG4, AL138694.1, ENSG00000223617, ENSG00000236053, COL4A2-AS1, NAXD-AS1, PRECSIT, AL442128.2, F10, ENSG00000233613,
BX072579.1, UPF3A, PARP2, AL355075.4, RPPH1, AL355075.3, SUPT16H, LOC107984643, CHD8, METTL3, SALL2, TRAV17, TRAV41, ENSG00000256221, TRAJ58, TRAJ57, DAD1, OXA1L, OXA1L-DT, MRPL52, REM2, RBM23, ENSG00000237054, PRMT5, PRMT5-DT,
ENSG00000280129, PSMB5, ACIN1, SLC7A8, RNU6-1138P, RNF212B, HOMEZ, BCL2L2, SLC22A17, EFS, NGDN, ENSG00000157306, DHRS2, DCAF11, NRL, IRF9, CHMP4A, ENSG00000254692, DHRS1, NOP9, CIDEB, LTB4R, LTB4R2, LOC124903413, ENSG00000287481,
PRKD1, ENSG00000287142, SCFD1, COCH-AS1, HECTD1, NUBPL, ENSG00000257155, AL352984.1, ENSG00000289111, EGLN3, CFL2, PPP2R3C, PRORP, ENSG00000258790, NFKBIA, INSM2, LINC00609, ENSG00000289098, SLC25A21, SLC25A21-AS1, ENSG00000289687, SSTR1, LOC112268136, SEC23A, SEC23A-AS1,
PNN, PNN-AS1, MIA2, MIA2-AS1, KLHL28, TOGARAM1, PRPF39, PRPF39-DT, RPS29, RN7SL1, AL139099.1, POLE2, ARF6, VCPKMT, DMAC2L, CDKL1, AL359397.1, SAV1, ENSG00000289866, ENSG00000258711, AL591770.1, TRIM9, TMX1, RTRAF, PSMC6,
STYX, FERMT2, AL352979.4, AL163953.1, MAPK1IP1L, KTN1, TMEM260, AP5M1, EXOC5, ENSG00000259039, PSMA3, ARID4A, TIMM9, KIAA0586, DAAM1, JKAMP, L3HYPDH, ENSG00000258782, PCNX4, PCNX4-DT, SLC38A6, ENSG00000288928, SNAPC1, ENSG00000259142, PPP2R5E,
ENSG00000261242, PPP1R36, PLEKHG3, SPTB, CHURC1-FNTB, CHURC1, GPX2, GARIN2, PALS1, ENSG00000258623, ENSG00000258531, ACTN1, EXD2, AL133445.3, COX16, TTC9-DT, ENSG00000259115, MAP3K9, MAP3K9-DT, SIPA1L1, MIR7843, DCAF4, RBM25, PAPLN, AC005280.1,
ACOT2, MIDEAS, ZNF410, ABCD4, NPC2, ISCA2, FCF1, AREL1, ACYP1, ZC2HC1C, TMED10, AL691403.2, AF111167.1, ENSG00000289340, FOS, TGFB3, AF111169.2, AC007686.4, LINC02288, TMEM63C, AHSA1, VIPAS39, CEP128, TSHR, ENSG00000284959,
AL136040.2, GTF2A1, GTF2A1-AS1, AL049775.3, GALC, ENSG00000258826, HISLA, PTPN21, EML5, ENSG00000283627, ENSG00000258380, PSMC1, AL161662.1, ENSG00000275198, CALM1, AL096869.3, AL139193.1, ENSG00000287663, LINC02321, DGLUCY, AL135818.2, ATXN3, CPSF2, NDUFB1, LGMN,
AL049839.3, AL356017.1, TUNAR, BDKRB2, ENSG00000258691, RNU2-33P, SETD3, EVL, AL132711.1, SNORD114-13, SNORD114-12, ENSG00000225746, SNORD114-28, SNORD114-27, MIR494, MIR1193, MIR654, MIR300, MIR376B, MIR376A2, MIR376A1, PPP2R5C, ENSG00000259088, ENSG00000259013, EIF5,
ENSG00000291313, KLC1, AL049840.5, PPP1R13B, PPP1R13B-DT, AL132712.1, ADSS1, TEX22, TEDC1, MAGEL2, ENSG00000260232, AC090983.1, ENSG00000224078, GABRB3, FMN1, EMC4, SLC12A6, LPCAT4, ENSG00000231409, AQR, ZNF770, ANP32AP1, MEIS2, AC078909.1, SPRED1,
TSLIG3B, RASGRP1, ENSG00000175779, ENSG00000259269, ENSG00000278621, ENSG00000137843, ENSG00000259288, BAHD1, CCDC32, PPP1R14D, SPINT1, INO80, EXD1, CHP1, OIP5, NUSAP1, JMJD7-PLA2G4B, JMJD7, AC020659.2, EHD4, PLA2G4E-AS1, PLA2G4F, VPS39, ENSG00000261002, TMEM87A,
GANC, ZNF106, HAUS2, LRRC57, ENSG00000285942, AC090510.4, MFAP1, FRMD5, EIF3J-DT, SPG11, SORD, ENSG00000259354, SLC30A4, BLOC1S6, ENSG00000260170, AC090527.3, SQOR, ENSG00000259221, SLC12A1, CTXN2, ENSG00000259235, SHC4, EID1, SECISBP2L, GALK2

Transcription factor: MAFB (MAF bZIP transcription factor B)
